Organism: Homo sapiens
Source: ChEA3 tissue library, adipose
Content: genes co-expressed with the factor in samples of this tissue

Co-expressed genes (300):
DLX1, RBM46, PCDHA12, MAB21L2, PCDHB2, IGFBP2, PCDHA2, WLS, LHX8, CCDC190, FRZB, COL4A5, NLRP2, SULT1E1, CNTN5, PI15, PRSS35, AMH, DLX2, P3H2, MMP23A, PCDHGB6, MAGED2, NID2, ZSCAN1,
TGFB2, ENDOD1, KLF5, COL11A1, PEBP4, PKIB, EDNRA, BMP1, COL9A3, SLC2A12, COL21A1, CD82, TRIM9, B4GALNT4, LINC03040, GAL3ST3, MATN3, FIBIN, CTXN1, AC234582.1, OGDHL, FZD2, PLCH1, FHL2, ARHGAP23,
CALY, COL27A1, MEF2B, CMBL, SLC20A2, MOGAT2, TUBB2B, KIAA1755, ICAM5, PAPLN, KCNK12, MAGED1, S100A5, TRIM62, ADAM23, PSD2, DKK3, PIK3R2, PPIF, SIX1, RP11-359E7.3, LCNL1, TRIM67, CYP21A1P, SREBF2,
XXBAC-BPG248L24.12, IDH2, PCDHGB1, PFN2, C4B, NKAIN4, BUD13P1, GSDMC, SLC4A11, CHPF, ECEL1P2, DKK2, MAGED4, ARMC12, EDN2, PCDHA11, CHST2, IGF2BP1, TP53INP2, MAB21L1, CACNA1H, MMP23B, ATP6AP1, KLHL38, SALL1,
CDHR1, APLP1, F2RL2, SLC4A2, GPR62, CLPTM1, GEMIN8P4, C19orf81, MAGED4B, NPW, RP1-34B20.4, FRMD7, SLC2A5, ERG28, NR2F2, SULT4A1, CRH, MAGEL2, SLC39A7, RP11-712B9.5, PLXNB2, IGF2, ST6GAL2, AC016629.7, TTYH3,
FABP3, ACTN1, RP13-395E19.2, NXPH4, CYB561A3, SQLE, ERBB2, FLRT3, AP000344.4, RGS9BP, SERINC2, UBFD1, ACTG2, TTC29, TMEM198, IL26, SLC22A17, RTL8B, CRACD, ELAVL2, DHCR24, OBSCN-AS1, GDF5, EXTL3, RP13-608F4.5,
RP11-554D14.2, SHROOM2, COL1A1, PCDH10, CH507-236L23.2, CH507-338C24.2, LLGL1, NDST4, SC5D, DAG1, CCND3, NSMF, NOXO1, KLRG2, JPH3, CKMT1A, PIGQP1, EPHA7, GPR37, CCDC8, TCTN3, MUC1, AKR1B1, COL8A2, CPA4,
C1orf198, PRSS12, LRRC17, ABCG1, MPZL1, NAT14, PTGDS, TRIM36, LRIT2, TM2D2, GUCA1A, MEX3A, RAD51AP2, TRAF4, WFIKKN2, C4A, CASKIN1, PIANP, GSPT2, NCDN, GLIS1, AACS, AMN, GABRR2, FMO6P,
AC020915.2, FBXO16, G6PD, SPTSSA, PRR18, MID1IP1, UCP1, MTSS2, FOXC2, SCG2, TRIM46, SLC22A1, CHPF2, FADS2, TFG, LAPTM4B, OBSL1, CALD1, RHBDL1, EMC10, BPI, POU3F1, GPC1, CFAP119, RARB,
LIN28B, MMP11, TES, FOXD4L1, PACSIN3, TBC1D2, SLC1A5, RP11-1166P10.1, IVD, PLEKHH1, SERP2, VCL, NEUROG3, SNRPN, ATXN10, RPS15AP36, SIX2, H2BC12, GJB2, CADM4, SMARCA1, FNDC10, MAMSTR, FBXL16, OCA2,
GALNT2, SHISA4, CTD-2008P7.6, SMO, TTC23L, EFNA2, EDIL3, P3H1, AC018755.16, SLC39A13, PLOD1, CCDC160, CDO1, SPEG, APOE, MATCAP2, INHA, MPRIPP1, ALX1, FDPS, B4GAT1, COL1A2, YIPF3, ADAMTS13, IGFBP4,
SIGMAR1, PPARGC1A, ARMCX2, CDKN2A, DHCR7, PIGT, GRIN3B, MACROH2A2, PLA2R1, HMGN1P3, SEC61A1, UBTD1, ENTPD2, SLC44A5, EVI5L, ROGDI, PRL, PDLIM7, CENPVL3, CLCN4, CLDN15, AC255093.1, SUSD2, FAM171B, PURG

Transcription factor: MSX2 (msh homeobox 2)
